microRNA: gga-miR-1681
Species: Gallus gallus
Database: miRDB v6.0
Method: targets predicted by MirTarget, scored from 50 to 100; a score above 80 is most likely real

Predicted targets, score 80 to 90 (88):
ANAPC10, ANGPT1, ANKRD13A, ARHGEF9, AUTS2, BCLAF1, BNIP3L, C6orf62, CACUL1, CBLB, CDK17, CELF2, CERKL, CHN1, COX7A2L, CTNNAL1, DCBLD2, ELAPOR2, EML4, EPC1, EPM2A, ERP44, FAM83A, FGF14, FRMD5,
GABRA1, GRM5, GULP1, HDAC9, HECW2, HIVEP2, HTATSF1, IDS, IPCEF1, KIAA1841, LAMP1, LOC121106448, LRCH2, LRIG1, MAP3K1, MBTD1, MCC, NLGN1, NOX3, NPY5R, NUP50, PCDH20, PGBD5, PLCH1, POLK,
PPP3CA, PRKCI, PRR16, PRTG, RAC1, RAPGEF2, RER1, RNF138, RNF43, RRAS, SATB1, SDF2L1, SEH1L, SERINC5, SETD2, SLC24A3, SLC35A5, SLC37A3, SLC4A10, SPAST, ST3GAL5, SYNJ2BP, SYTL3, SYTL5, TANC2,
TAPT1, TBC1D15, THAP12, TMEM170B, TMPO, TNFAIP3, TRHDE, TUBGCP3, USP14, VGLL3, WWP1, ZBTB18, ZNF236

Predicted targets, score 90 to 100 (53):
ADAMTS6, ADGRL4, ARL8B, ARNT2, CASD1, CNOT6, COL4A1, COL5A1, DENND5A, DNAJC6, ELAVL4, ELL2, ETNK1, FAM102B, FAM159A, FAM184A, FAM234B, FFAR4, FUT9, G3BP2, GOPC, HAPLN1, HOXD11, KLF12, KLF3,
KLHDC2, LCORL, MACF1, MICU3, MOCS3, MYH10, NEK6, NKX2-1, NR6A1, PDE4B, PDGFRA, PNRC1, PPP4R2, PRDM1, RAD21, RBM27, RFNG, SESN3, SIX5, SNAP23, SPIN1L, TBC1D4, TGFBR3, TNPO1, TOP1,
TOX3, TTC7B, ZFHX4

Transcript models since retired from RefSeq, score 80 or more (137):
- XM_015283145
- NM_001031236
- XM_015282673
- XM_015291663
- XM_414420
- XM_015284478
- XM_015285321
- XM_015300017
- XM_015293637
- XM_015297658
- XM_015297892
- XM_015290912
- XM_015299470
- XM_015291654
- XM_015297874
- XM_015297876
- XM_015290948
- XM_015284481
- XM_015297895
- XM_015285890
- XM_015279794
- XM_015291653
- XM_004935194
- XM_015284479
- XM_416018
- XM_004936666
- XM_429808
- XM_015292041
- XM_015284200
- XM_015293559
- XM_015294493
- XM_001233226
- XM_015295365
- XM_015297878
- XM_003641125
- XM_015290457
- XM_004940884
- XM_015277319
- XM_015295360
- XM_015297888
- XM_015289467
- XM_015284477
- XM_015290368
- XM_015284930
- XM_015297898
- XM_004935191
- XM_015296049
- XM_015291816
- XM_015297871
- XM_015285328
- XM_015291944
- XM_015285324
- XM_015285326
- XM_015290952
- XM_015284482
- XM_004940880
- XM_015281926
- XM_015277834
- XM_015282415
- XM_015279796
- XM_015290369
- XM_416715
- XM_015284475
- XM_015282814
- XM_015297659
- XM_004934531
- XM_015290950
- XM_015279011
- XM_015281819
- XM_015289608
- XM_004937316
- XM_015279789
- XM_015289489
- XM_015297877
- XM_015297867
- XM_015285323
- XM_004939175
- XM_015284199
- XM_015291656
- XM_015283154
- XM_015295366
- XM_419507
- XM_418324
- XM_015295367
- XM_004940878
- XM_015289410
- XM_015283156
- XM_015291652
- XM_015297889
- XM_015297869
- XM_015297884
- XM_015287398
- XM_004949276
- XM_015291658
- XM_015285289
- XM_015302242
- XM_015297887
- XM_015295127
- XM_015278981
- XM_015300112
- XM_015297870
- XM_015299993
- XM_015293177
- XM_015285288
- XM_015291728
- XM_004950675
- XM_004949695
- XM_015299996
- XM_015285352
- XM_004939307
- XM_015297897
- XM_015295361
- XM_015290914
- XM_015295126
- XM_015282815
- XM_015283153
- XM_015300003
- XM_015297873
- XM_015284480
- XM_015300022
- XM_422478
- XM_015291659
- XM_015287339
- XM_015285889
- XM_015285325
- XM_015297886
- XM_015290913
- XM_015280597
- XM_015278008
- XM_015297885
- XM_015285327
- XM_015285322
- XM_015291820
- XM_004940879
- XM_004939917
- XM_015297894
- XM_015281927
